# KLF1

Organism: Homo sapiens
Source: Harmonizome dataset ChEA Transcription Factor Targets
Set type: transcription factor
Association: target gene-transcription factor associations from low-throughput or high-throughput transcription factor functional studies
Measurement: association by data aggregation

Kruppel-like factor 1 (erythroid). This gene encodes a hematopoietic-specific transcription factor that induces high-level expression of adult beta-globin and other erythroid genes. The zinc-finger protein binds to the DNA sequence CCACACCCT found in the beta hemoglobin promoter. Heterozygous loss-of-function mutations in this gene result in the dominant In(Lu) blood phenotype. [provided by RefSeq, Oct 2009] (NCBI Entrez Gene Database, 10661)

Genes (2117):
VAC14, RAP1GDS1, CCNDBP1, MKNK2, ABCA3, OGDH, NOP53, FAM220A, TLNRD1, MED20, RUMY1, APOC2, RTRAF, DENND10, INSIG1, PIP5K1A, SWI5, LMAN1, NUP93, TREML2, TOP2B, PPIA, MCM3, PPIH, CFAP298,
SPOCK1, BSCL2, UBE2L6, MAU2, PIM1, NBR1, TMEM94, TMEM242, DTD1, HEBP1, ACACB, RPS16, CAT, TPM4, NXT1, MPPE1, SSR1, PIK3CG, NCKIPSD, THOP1, XPR1, ADRA2B, PABPN1, FECH, SNRPA,
MYH7B, ATP2B4, KIF13B, UBAP2, UBB, OXR1, RRP9, UGCG, NAXE, PHOX2A, CHERP, ZNF217, NTRK2, LSM4, PTMA, SNX22, ADAMTS5, DALRD3, FCF1, YBX3, TMEM258, CAST, TCOF1, TM4SF1, PBX2,
PTGES3, HDGF, TRPM8, PTRH2, SLC27A3, HNF4G, LPCAT3, SRSF9, GPR146, HBG2, PPP3R1, HNRNPF, EPB42, LY6E, EOMES, IFT57, IRF9, SRXN1, CUL1, TTLL12, SEMA4B, CRIP1, CERCAM, GRAP, CD3G,
PRPS2, ALDH3B2, PKM, SHMT2, PABPC4, GPIHBP1, MUC5AC, NME2, MAP3K4, GOT1, STEAP1, TACR2, ARHGEF28, VARS1, MARS1, SERBP1, NCOA5, COPG1, RPS27L, CETN3, BLMH, EIF4H, SHISA2, MYO9A, PIR,
HMGCL, HDGFL2, RFX2, PPIE, UBA3, DCK, SLC7A1, FAM91A1, PPP1R7, TMEFF2, ERO1A, COXFA4, USP5, TOM1L1, RTCB, DNAJC15, JUND, STOM, ALDH2, MIR9-2, SLC39A8, RAD23B, ATP5MK, PLAAT3, GUSB,
SLC16A3, UNKL, SLC25A11, TIPIN, HMGA1, TMEM267, LRRC59, HSPA9, GNG10, TMEM123, NUDT16, UBE2O, KLHDC3, H2AC4, NUDT9, POLR1G, B3GALT5, YOD1, GMPS, PAQR3, SRA1, GTF2F2, GID8, METTL15, IMPACT,
RAPGEF1, VANGL1, PGD, PRKCSH, EPRS1, NGDN, AGPAT5, DNAJC4, EI24, MDH2, PFKL, GGPS1, CADPS, NUDCD1, PSAP, ST3GAL4, DROSHA, PBX3, CMC1, PSMD13, ABCC4, NDUFA12, STEAP3, SNX3, CDH12,
ARL1, COX7A2L, PITPNA, RPS14, PHOSPHO1, UBE2D2, E2F4, PHB1, EPB41, CCNH, RCC2, LCP1, MAML3, ZMIZ2, YPEL4, BST2, THAP12, ATP6V1H, USP22, PTCH1, TNPO1, TOMM70, DBNL, RBM19, BPGM,
HNRNPA1L2, UFM1, TBL1X, SERINC1, DDX24, COLGALT1, POLE2, ZFP36L2, MRPS24, MBD3, ALDH18A1, PDE6A, CAND1, PYCR3, SCD5, INTS15, SERTAD3, CLUH, ARFGAP3, ACOT7, WDR5, MEAK7, DDX39A, MRPS2, RNF19B,
FAM53B, TOX3, BCL2L1, CLTA, LPCAT1, SLC26A1, CDKN2C, METAP1, TDRD3, PSMC5, ABHD8, DENND1A, MFAP3, DCAKD, NUDT3, LDLRAD4, GALNT5, PDCD11, RFC2, RHBDF2, COL4A3, SMAD2, ATOSB, BRPF3, PROS1,
STRAP, ATP5PO, LOXL2, SEC24C, SDHC, HEMGN, ACHE, TNFRSF14, CEACAM1, RPLP2, FEM1B, BRD2, NCLN, SOWAHA, MICU2, CCRL2, MPP2, PNPLA6, PTCHD4, LGMN, TRIM28, FHDC1, MTA1, WBP2, PPOX,
PEBP1, HTR4, CALB1, VASP, TCP11L2, YWHAH, CDKL1, FTO, AUNIP, GFUS, ABT1, C19orf12, TUT1, COPS8, NSMCE4A, CDT1, ZNF519, UBAP2L, P2RY1, SAE1, SCAMP3, SAMD9L, SREK1, FGF17, ABHD2,
ARTN, ZBTB16, MED8, RBFOX1, MAPRE2, AAAS, MRPL49, CENPM, NOL4L, GAN, CCT3, REXO2, UBAP1, CD44, HECTD3, LONP1, SUGT1, EIF2AK1, COX8C, ARID1B, VPS4B, HMGB1, SMARCA5, CDC20, CCT4,
RPIA, SH3YL1, SRP72, MYC, CCT5, ACTB, ZC3H4, ILF2, C11orf91, AZIN1, RPS19BP1, SAPCD1, TBCB, RPL32, MRPL33, COPB1, RPS24, VDAC1, ATAD3A, B4GALNT4, TAF5L, RPL4, RBIS, ADK, RPL35,
TET3, ADGRD1, AKIRIN2, SHE, PRXL2A, NOP9, SNX15, RNF144B, PACSIN2, OR51B4, PRCC, BLVRB, ITM2B, PAXIP1, RTF2, RPL29, PSMD12, WDR74, SDHAF4, MAD1L1, ICAM4, SLC29A1, ZNF274, BACH1, MIR122,
JOSD2, THOC5, CD244, YTHDF2, TBXAS1, HSPA4, TBCA, HSP90AB1, SMC2, FANCC, RUNX1, PELP1, PSME3, NOC3L, MIR592, LYPD4, EIF5A, ALG8, POLR2E, MYDGF, H2AC6, NUCLEOLIN, WDR26, RASSF8, CFL1,
IMP4, RPN1, SLC25A5, CYBA, XPO1, NOG, SYT6, GTF3A, CTSB, IRF2, MRPL3, EFHD2, HADH, HSPBAP1, HIPK1, AMN1, TEKT5, PSMC4, ZNF644, TOGARAM1, SH3TC2, EPHA4, SAMM50, ITGB1, TMCC2,
ACBD4, UCHL5, TLR1, CTSS, TUBB, MOAP1, SLC25A38, IKZF4, CHAC2, LMO4, SP2, USP21, PPAT, DHCR24, LSM6, YBX1, INPP5D, GRB10, SLC35B4, NCOA7, PDZK1IP1, GABARAPL2, ATG9A, UBE2Q2, GFAP,
C5orf63, SYTL1, KCTD9, ZDHHC6, B3GNT7, SUPT4H1, TNFRSF21, HSBP1, GCSH, ATP1B2, ABCG2, PTOV1, ADPGK, ADGRF1, MRPL52, PLD3, SRSF4, ARF6, NOAZFP, PTPN11, GSTP1, RSL1D1, SLC22A20P, UBE2H, SHLD1,
TRDN, AKR1B1, YY1, LANCL2, CCDC86, SAR1A, CYB5B, PRDM1, MYB, DDHD1, KBTBD12, TAF8, C9orf50, CHCHD4, SLC35B3, AKAP7, RUVBL2, ELMO1, SLC1A4, RAVER1, SLC45A1, ANKRD52, HMGB3, MSS51, FLT1,
RNF19A, ERAL1, ANO6, ATXN7L3B, MIER3, EIF2B4, ACKR3, TERC, YEATS4, ANKRD55, PDE10A, PRRC2A, ISOC1, TRIM23, TLCD5, ABHD11, CNOT10, JARID2, AMPD2, SYNCRIP, TMEM147, NMT1, TIGD3, AMN, CHAF1A,
SNCA, SLC9A8, CEBPZ, DEPDC1B, OTUD4, VIPR2, RUNDC3A, ARMC2, RPL7, NARS2, TIMM50, SCNN1G, TRPM1, NDRG4, RPL37A, CAPZB, TIMM44, MIR138-1, TRAPPC3, RFC5, GYG1, INPP5F, SRSF5, UMPS, ILKAP,
KEL, RSBN1, SNRPG, KCNT1, DBI, EXOSC3, CHCHD1, MIR23B, TENM2, NKX2-6, GIPC2, SEMA6D, HM13, PRICKLE1, RPL3, VPS25, PRNP, GPR149, CTSD, NEAT1, TAB3, SSR2, ATAD1, PREP, CYB5A,
PRDX6, MRPL14, ESF1, PRPF38A, ACSL5, VCPIP1, LIPG, CACNB4, FZR1, CISH, MRPL28, RPS28, ARF3, NIFK, GNA12, ATP1A1, EPCIP, SMPDL3A, TAX1BP1, EPB41L4A, CYP2E1, SIVA1, SS18L2, HUWE1, RAD23A,
NQO1, BAD, TMOD1, GALNT10, CDCA7, AARSD1, NRIP1, ERVFRD-1, ASNS, EIF4E, SMURF2, SMARCD2, AHRR, LDB1, SFXN3, SPPL3, NDRG1, ITLN1, LIG1, SELENOH, PARP2, CDH4, NFU1, MAN1A2, CFAP57,
FRMD4A, PCDH17, ATP6V0E1, FRMD6, MTAP, GPR150, EIF4EBP1, ATXN10, HAGH, JPT1, NAV3, SLIRP, CABP2, SEC13, PXT1, ZYX, PRDX2, CCDC88C, FBXL17, CD24, FIG4, CCDC27, EXT2, TSR1, DERL1,
PPP2CA, TMBIM4, RCAN3, ARMC9, SNW1, ATP5MJ, EZR, BEND5, SDHA, TXNRD2, DNAJB8, RAB3B, RAB30, COQ7, HBS1L, ARL5A, CCNA2, EEF2, GNE, IGFBP4, NUP37, KDELR2, RBCK1, CLNS1A, WDR4,
PPIL3, C2CD5, EEF2K, ELOF1, MORF4L2, TCF25, CPLX1, SLC38A1, COL4A6, HERC1, OR5AS1, PEPD, DYRK3, MRPL34, MPP1, SCOC, CSTB, CTSZ, RNF11, MSH2, ANKRD13A, DNAJB1, MXD3, TXNDC5, MAP4K5,
ACO2, RSAD2, YIF1B, SELENOW, PTGER4, APOL6, PPP2R2A, TRMT1, PFDN6, CRYZ, NUP160, TEX10, OPRD1, SLC25A3, TUBB2A, RP1, TNPO3, AK3, HAPLN1, SETDB1, TPX2, PDIA6, FBXO33, TSNAXIP1, PIP5K1B,
URI1, ZDHHC19, DLST, APOA1, F3, KIAA0040, EHBP1L1, KCNN1, MRPL19, MC3R, AMDHD2, DHRS11, TRAK1, HSPA12B, EIF2S3, SLC25A17, CDC25B, CECR2, NDUFB10, TTC21B, USP10, ARHGEF12, SMARCA4, DOHH, PSME2,
CDC37, KIF24, PDCD6IP, SUMO1, KLHL7, PSME1, EEF1A1, COL23A1, IPO7, EEF1AKMT2, BARD1, C8orf33, ZNF616, IGFALS, EIF2B5, ECSIT, SLC16A9, UBE2I, PITPNC1, MTX1, CHD4, RASA1, RTCA, SESTD1, NME4,
RABL6, CDC42BPG, VSX1, DAZAP1, EXOSC7, LOC101928991, B2M, MRPL27, PPFIA1, MAGOH, NR2C1, PRKAR1A, ATRNL1, TPO, ADRB2, ABHD5, HEATR3, MCM10, PTDSS2, GPAA1, CDC42EP2, ARRDC2, ZNF563, NAT10, CDH20,
CLN8, ANKRD54, SLC52A3, STRA8, CLK3, NOLC1, DDX27, TUBA1A, ARF5, GRSF1, RNPEP, GTPBP2, PNO1, ANKH, KMT2E, LYPLA2, NANS, TTC27, DRAP1, PSMB7, GABBR2, MTHFD1L, MED13L, TBCEL, SPATA21,
OAT, SELENOK, AP1S1, IER5, THSD7A, WDR1, DNAJA2, SPAG7, SCP2D1, TMA7, PC, UVRAG, PDE1C, ACSS1, GART, RRM1, CD82, CELF4, HACD3, ARRB1, PPP1R9B, NEIL2, TK1, USP25, PRAMEF8,
VPS72, AP5S1, CA2, SLC25A37, SURF2, MYL6, ATF7IP, MPHOSPH10, SRM, IRGM, STON2, MTA3, NOL6, DAXX, MGMT, AVEN, MRPL54, CNTN5, NTN3, PRKAB2, KLHL25, FBXL3, UBTF, PPP5C, NUDT21,
SORCS1, CITED2, RNF139, MTFR1, HBB, MXI1, OTUB2, VPS11, MTREX, MCM4, EEF1G, RAC2, AMIGO3, MIF, TRIM36, SALL3, SAT1, GEMIN8, SCAP, DDX49, TMED9, PRKAB1, ADCY7, ISG20L2, KCNH7,
SLC6A9, SLA2, TMEM114, TRAPPC6A, SET, CYTH3, ASIC4, NTRK3, NEDD4L, SNU13, ZNF471, KARS1, APBB1IP, MAPK4, GLIPR2, CSNK1G3, TBATA, HMBS, SNRPE, CACNA1D, RPP30, CYP20A1, NSD3, ZC3H7B, BTRC,
C5orf15, CNTNAP5, CNKSR3, CD63, TMEM154, FEN1, ZNF408, DUOX2, FZD5, NRXN3, ENTPD4, EIF5A2, THOC7, ACSF3, SUMO2, EMP3, NOL10, RPS18, AMY2B, DDX1, PEX11A, SRP9, TRIM56, KPNA4, MXD1,
RPS3, XPO7, MCM7, PPRC1, HSBP1L1, PCMTD2, USP1, MYLIP, RPLP1, LSM12, OSTC, PHC3, KLHDC2, FSTL4, LMNB1, PSMA3, TGM5, LRP10, PRMT3, ZC3H14, LGALS3, SNRPC, MYO1C, ADD1, SVBP,
ZNF236, PSMB5, MNS1, ADPRS, CARM1, UBE2E3, EMD, NME6, LDHA, CTNNBL1, WDR46, ERGIC1, APOB, CTSF, RPS8, HS6ST1, CCNG2, AQP4, CASTOR1, KLHL33, GOLT1B, TRAK2, CNTNAP2, UNG, PUM3,
NUDT1, SLC19A1, CRAT, TARS3, COA8, CUL4B, MMEL1, RHPN2, FCHO2, TNNC2, CYB5D1, JMY, IKZF1, DOK1, TMOD2, PMS2, RGCC, HMOX1, CDCA7L, MRPS30, PTBP1, ASCC3, LMF1, IGSF9B, GOLGA7B,
MALT1, LHX2, MRPS9, CD36, ZMYND19, TSPAN31, SURF1, CCAR2, HDHD5, IKBKG, PSMA5, ABLIM2, DYNLL2, NDUFS2, TMED2, NRSN1, ARID1A, NUSAP1, IL6, SLC43A1, PFKM, DCTN2, ALLC, ADI1, PTPN6,
B4GALNT3, CPEB4, GRAP2, PAQR6, ANKRD9, RNF187, ULK1, SNX17, POLR1H, MINPP1, TP53, LMAN2, CLIC1, BRMS1, SMIM23, CDK2AP1, POLR3E, AP2A1, RPL27, GET3, SLC2A13, INSYN2A, SPATA13, RNF185, POU4F1,
ILF3, CUEDC2, SRSF3, TCF19, EZH2, SARS1, SSH1, SUCLA2, HAX1, FN3K, SMTNL1, RMDN3, COPS6, BCAT1, ACBD5, TSPAN3, WDR6, CCDC71L, CCL17, PUS1, ITGA11, CYYR1, SLC2A4, SUN1, TBX18,
ADGRG1, CTBP1, POM121, MRPS10, MCL1, UBE2E1, KLHL23, XPA, SEC11C, NDUFA5, SV2C, PARN, HIVEP3, NAA15, VOPP1, UROD, ST8SIA1, SH3BP1, RNF123, NAP1L3, SEC61G, CD99L2, NOB1, ACADSB, OXLD1,
UQCR10, THRA, LRRC8C, RANBP3, JPH1, CHCHD2, CTDNEP1, UBAC1, PTK2, ACTL7B, VRK2, CNOT9, PRRC2C, WDR18, IFT140, POLE3, CADM3, SPTB, PDIA4, TIMM21, SPDL1, UTP4, VMA22, ZNF341, COX15,
NUP205, AK2, GNAI2, NT5C, ORC5, FAM181B, CALR, CSTF2, SLC4A1, KRR1, INTS6L, PKHD1L1, AGFG2, PGK1, AKT1, CALR3, CAD, GCGR, NOCT, PABPC5, MNT, SLC16A10, EBNA1BP2, ANKRD27, ADPRH,
HEY2, ATP23, UQCC2, SYMPK, PLXDC2, PACC1, OSBPL8, CNIH4, MED23, ZNF384, CCNE1, SAYSD1, YARS2, MAP3K7, ABTB1, ARRB2, ARPC1B, TP53RK, MCM5, OXCT1, C2orf81, DNAJB12, CORO1A, CCL22, SLC16A1,
POR, ATP5MC2, RNF130, PFN2, PCK2, STRADB, ASH2L, MRPL13, POLD1, ACTG1, RPL6, UNC5CL, ACAT1, RAB3IL1, KRT222, SGF29, PLXDC1, SNRPD2, AGMAT, FA2H, SPCS2, NABP2, RPL13A, LRPAP1, EMP1,
ANP32A, GNB1, MGAT4B, EIF4EBP2, MIR142, SH3GLB1, RPS9, EIF2S1, IPCEF1, SNRPB2, PPP1CA, NSMAF, TFDP2, EXOSC6, GRK2, TMEM70, ATXN7L1, HLA-E, IDH2, NAV2, PTX3, DLK1, GRINA, ECD, FASTKD4,
CHSY1, MPST, RHD, RBM25, HDAC1, KHDRBS1, CD164L2, LIN52, RNF145, BCAM, PIK3C2B, TGFB1, DDX46, KLF13, HS3ST3B1, GGA1, HDAC11, RPL24, RPS25, MRPS17, MIR21, PCYT1A, TIMM8A, STN1, AFF1,
IZUMO1, DEDD2, FUBP1, SCARB1, FRYL, MRPS27, MARK3, GRIN1, TTLL10, ASAP3, PCDHA1, P2RX3, TPST2, EZH1, LMLN, PLEK2, LITAF, PGK2, TRIM10, TOMM7, MELK, ASPH, MAX, COA3, CLINT1,
PSMC2, WWP2, HGH1, PYM1, MAPK8IP3, IDE, TPRG1L, RABEPK, PYCR2, CENPF, HDAC2, PTGES, DCTN4, HIBADH, NASP, ENO1, PHETA2, EP300, POU2F3, FXN, HSD17B4, ACBD6, MEIS3, LMNA, CREG1,
RHOBTB3, RBM28, NVL, IBTK, ZMPSTE24, SIX1, NRIP3, DENND4A, CENPC, TAMM41, HAAO, TMCO6, TMEM200A, PARP1, ABCF1, PSAT1, NFE2, RCC1, GNA14, HPD, RITA1, MAFG, MTSS1, MRPL11, TMX1,
MIEN1, MSI1, MS4A3, NDN, TIMM23, SGPL1, PPP1R3C, EIF4B, DPM3, DSG1, SMOX, PRELP, TLR4, LYAR, ALYREF, PTPN7, PSMA2, TRIM58, HORMAD2, BCAT2, TGM2, NR2F2, PLXNA2, CDH5, SMYD2,
NLGN1, IZUMO3, YTHDF1, TMEM98, GYPC, SPPL2B, SLC1A5, RIOK2, ASB1, PTRH1, FBXL15, GALNT2, CST3, GHITM, ITSN1, FADS6, PPAN, RNH1, GALNT13, RGS14, SFPQ, VPS13D, SLC2A1, RUNX1T1, H4C4,
HLA-DMA, PTPRD, FRAS1, SRSF10, COX8A, ETFB, COL5A3, POPDC2, PARP16, TUT7, NUBP2, SPI1, BYSL, HINFP, SHISA9, ORC3, ARHGAP23, NDUFB3, SFXN1, MYH9, CFAP126, PHF12, RIMS2, UFC1, NHLRC4,
THOC3, MTVR2, OXA1L, PSMA1, UBQLN4, CDK9, ZDHHC14, USP7, DMRTA2, ROPN1, BCAP31, TPR, ANKRD40, WNT7B, PDK1, MRPL38, H2BC11, COX14, MYO1D, DDR1, USP24, TAF12, NMD3, SDHB, MED12,
FAR1, WASF3, COPS4, BPIFB3, HINT1, POLR2F, SNRPA1, EDN1, TARS2, CDH19, COPS9, PKN1, CHD7, DPH5, RAN, CEP135, CCN1, IARS1, RNF126, CSNK2A2, ATP6V0A1, KNOP1, PA2G4, NAA25, LPIN1,
PREB, SETMAR, C1orf116, HBA1, CCNG1, PNPLA7, B4GALT5, FBXL14, PLCXD2, TLE4, NT5C2, GPX1, PPP1R12A, WBP1, GMPR, SOX6, E2F6, WIPF1, FBL, OTOL1, ACSL6, ACLY, BSDC1, PNPO, UTP14A,
FKBP4, FGD5, SERTAD1, NUP188, GALK1, TFDP1, TAC1, BOD1, HK1, PRTN3, EFNA5, TRA2A, ANO2, PODXL, NDE1, RCL1, AKAP10, NMBR, RIC8B, CSRNP3, RPP14, VILL, UCP2, YIPF4, SAP30L,
SLITRK5, MTMR6, SMCHD1, ATIC, RNF17, INTS10, TSKU, SCD, CAMK1D, TSPAN33, C9orf78, HJURP, STK3, PDCD2, CMSS1, SYT14, PLK2, RPS4X, GSTO1, CSK, CHLSN, KHDRBS3, DAPK2, CASP7, CNN2,
FAM124B, NAPRT, SEC11A, PFN1, CAPZA1, SLC14A2, LRRN3, DCTN6, DCPS, ELAC2, ARHGAP45, LMO2, WT1, CORIN, QARS, SHB, DNAJB13, NCAM2, LRPPRC, ALAS2, CCR4, PLPP1, POU3F1, PIP4K2C, CUTA,
ATP5PF, ALDH9A1, POLR3K, CHRAC1, COPA, SULF1, KALRN, SORBS1, ECH1, EXOSC5, DIS3, LARP1, H4C6, UBASH3B, PIP4P1, C19orf25, NDUFS8, PPID, DNAJB3P, KIAA0232, CALM2, TUBA1C, RPS23, BBS7, RRP15,
DMTN, SH3BP5L, YTHDC1, TOMM40, RAPGEF6, SYCE2, KLF1, ABCB10, AUTS2, NCK2, CFDP1, LPIN2, PGA5, RUSF1, ISYNA1, NDUFAB1, STT3A, PRMT2IP, CDC26, TNRC6B, HAS2, HRH2, PRPSAP1, SURF6, EIF4G1,
EXOC6, SF3B2, TBC1D2B, CS, FABP3, MRPS14, TSPAN5, MEX3C, MIMS2, ERH, DNAJC11, SLC25A39, LEO1, MGLL, LIPC, UBE2G2, DCTN5, MIR582, ELAPOR1, SENP7, CBX7, MCM2, CEP97, AQP3, POLDIP3,
PMPCB, ITPR2, TAF10, RUVBL1, GCNT1, UBE2M, KLHL4, SERTAD2, FAM78A, ZFHX4, GPR6, TXNRD1, ST3GAL6, PFDN1, SSBP4, EVI5, AP1B1, TRAPPC11, ISOC2, EXT1, FAM184B, ETFBKMT, GLTP, HSF1, ANKRD16,
PNPLA8, ZNHIT6, HSPA14, IFNAR2, TRMO, COQ10B, ATG2A, MT4, PHKG2, NUP85, PEDS1, EXOSC2, GNPNAT1, NSD1, SKIC8, PABIR1, CNIH1, SNAP23, NLN, GLS2, PTCD3, PHKB, KLF3, ELP3, GNAT2,
TMC8, SNHG14, ATP8A1, UQCRC1, DNMT3A, NUDCD2, DERA, HELLS, RAE1, GTF2I, YWHAB, RNASEL, SEPSECS, YPEL3, DGKZ, ST3GAL5, SNHG1, RHOD, CDC42SE1, PAF1, HLX, PPP2R5D, COL5A2, MAP3K1, CYC1,
LARS1, UCHL3, QDPR, H3-3A, STRBP, CLDN10, SUGCT, THG1L, HARS1, PFAS, TLE5, ZFAND6, BIN3, ODAD1, UNC119, IQGAP1, POLD2, SH3BGRL3, AKAP13, ASB17, NRAS, MYRFL, NEURL4, SF3B3, DDX23,
PI15, PSEN2, SCAF4, SFTPB, SAP18, PRMT1, PSMB4, SLC71A2, HNRNPLL, FGF3, ALDOA, SRPK1, MSN, BANF1, EPB41L2, LSM5, GUCY2GP, NRGN, ACADS, ZIC3, FTSJ3, PKP1, FBXO34, H2BC7, NRXN1,
DNASE1L1, ARPP19, TMEM131, PRPS1L1, PDHA2, SPSB3, TRIM62, CCND2, ADIPOR1, PHPT1, PPP1R12B, ST3GAL1, PTP4A3, RP9, EFCAB3, HTATSF1, LRP1B, SLC60A2, KCNIP2, SNX6, CACNA2D2, BLOC1S4, SEC61A1, LSG1, KCNE4,
HLA-A, VRK1, PRXL2B, RGL1, FBXL6, RPS27A, BAZ1A, IFNGR1, DTYMK, RRN3, ZNF526, RPS11, ZCCHC7, ACP5, MAFK, PROKR1, PHF10, TARS1, RIMS1, RPP25L, TBC1D1, FAM117A, TBC1D2, METTL2A, NPEPL1,
ASCC1, RANBP10, GFM1, IDH3B, FCGR1A, RNF216, SNRPD1, GADD45A, PSMB3, RIOX1, MACROH2A1, NOL9, DPF2, STPG3, USP18, HIVEP1, GYPA, HDAC3, AP3S1, TRIM55, AIFM1, GAB2, SF3A1, POLR2H, RBP2,
STIM2, NEU3, IZUMO4, REG3G, LSM2, TSPAN14, GEMIN5, DENND2C, PPP1CC, PSD4, PRPF6, FAM180A, PAK6, TRPM6, NOPCHAP1, DTWD1, UBP1, ACER3, MIR144, ATG14, E2F2, FKBP1A, UQCR11, BSN, PIGQ,
EMILIN2, SYNJ1, CALM3, SLC22A4, NDUFA10, TYSND1, CCDC106, NPFFR1, UQCRB, TAOK3, DTNB, ADAM10, TTF1, WDTC1, VIM, RPL15, ANKRD6, ANK1, ECHDC3, RRS1, TBL3, NCOA4, RBM38, BOP1, SORD,
YWHAG, NPRL3, SUCLG1, TAGLN2, SMYD3, RPL10A, RGS10, R3HDM4, LOC102288414, WDR75, MRPL15, GPATCH2L, ARID3B, CSTF1, C11orf58, CORO1C, SYNPO2L, HACE1, BMP2K, TRIM27, KRTCAP2, TP53BP1, ATG4D, GCLM, TCF7L2,
BAK1, FNTA, BTG2, SP3, ADD3, STMN1, C7orf25, GSE1, C1QL2, PEX5L, ALDH1L1, SYF2, THAP3, KHSRP, DUSP8, PPIL1, PARK7, PFDN5, MIR486-1, ASNSD1, UBE2N, FBXL22, MST1, NAP1L1, TRAPPC4,
RPP21, RAD51, OCIAD2, MRPS28, CLPP, HBZ, ACVR2A, KPNA2, DNAJB6, ADCYAP1, STRA13, MDH1, KCTD10, GFI1B, SNRPB, ARHGEF1, SMU1, SSB, EPN1, ARID2, ASRGL1, USP39, HAPSTR1, HIKESHI, GOT2,
BZW1, LGALS1, WIPI1, CXCL14, MICAL3, SF1, LTV1, MROH7, CXXC1, UBE2C, H2AC14, GTF2E1, INTU, ATP11B, GALNT7, FHL2, RPS26, CD47, FAM156A, LRRC4, CARTPT, STK11, HILPDA, IGF2, THBS1,
TXLNA, TXN2, TATDN2, COMT, TMED10, CDYL, KCTD16, DDX54, B3GAT3, SYT1, PRPH, ACOT11, DNAJB4, CMTM7, TMEM131L, ELAVL1, TCERG1, CACTIN, COMMD7, JAGN1, ADD2, PBX1, SGTA, CCHCR1, EIF1B,
IMMP2L, ABCE1, WDR12, RRAGD, NT5C3A, PDGFRA, IFI35, PALS2, AGPAT4, CTTNBP2NL, APOLD1, MIR326, PRIM2, FTL, FPGS, TBX20, CEP76, RPL19, SNRPF, CNBP, CDR2, SAR1B, PLPP7, SLC35H1, MED4,
RAB7A, IPO11, HIRA, SLC25A13, FEZ2, H1-0, C1QTNF12, PSMA4, VAMP5, TMEM184A, RNF31, SARNP, LOC100129361, NT5DC2, CHURC1, NEDD8, PWP1, ACTL6A, TPI1, CHD2, NAPA, AGGF1, STXBP2, ARL15, MRPL37,
PDLIM4, XIAP, EHMT2, FRRS1, TIMM9, PITPNB, AQP1, MOK, MGST3, RPL26, NAP1L4, SIDT1, SEC23A, NUDT16L1, MKI67, SAMD14, EGFL7

Link: http://www.ncbi.nlm.nih.gov/gene/10661
